# GOBP_POSITIVE_REGULATION_OF_NATURAL_KILLER_CELL_MEDIATED_IMMUNITY

Organism: Homo sapiens
Source: MSigDB 2026.2.Hs, GO biological process

positive regulation of natural killer cell mediated immunity

Members (32):
- RAET1E (retinoic acid early transcript 1E)
- NECTIN2 (nectin cell adhesion molecule 2)
- CLNK (cytokine dependent hematopoietic cell linker)
- KLRC4-KLRK1 (KLRC4-KLRK1 readthrough)
- KLRC1 (killer cell lectin like receptor C1)
- KLRD1 (killer cell lectin like receptor D1)
- HLA-G (major histocompatibility complex, class I, G)
- RAET1G (retinoic acid early transcript 1G)
- CADM1 (cell adhesion molecule 1)
- SH2D1B (SH2 domain containing 1B)
- LAMP1 (lysosome associated membrane protein 1)
- KLRC4 (killer cell lectin like receptor C4)
- CD160 (CD160 molecule)
- IL21 (interleukin 21)
- KLRC2 (killer cell lectin like receptor C2)
- AP1G1 (adaptor related protein complex 1 subunit gamma 1)
- IL12B (interleukin 12B)
- KIR2DL4 (killer cell immunoglobulin like receptor, two Ig domains and long cytoplasmic tail 4)
- CD226 (CD226 molecule)
- CRTAM (cytotoxic and regulatory T cell molecule)
- NCR3 (natural cytotoxicity triggering receptor 3)
- HLA-E (major histocompatibility complex, class I, E)
- HLA-C (major histocompatibility complex, class I, C)
- IL12A (interleukin 12A)
- SLAMF6 (SLAM family member 6)
- PIK3C3 (phosphatidylinositol 3-kinase catalytic subunit type 3)
- PVR (PVR cell adhesion molecule)
- RASGRP1 (RAS guanyl releasing protein 1)
- HLA-F (major histocompatibility complex, class I, F)
- KLRK1 (killer cell lectin like receptor K1)
- KLRC3 (killer cell lectin like receptor C3)
- RASGRP4 (RAS guanyl releasing protein 4)

Exact source: GO:0002717
